GO term: protein localization to Golgi apparatus
Species: Macaca mulatta
Database: Gene Ontology annotations
Description: A process in which a protein is transported to, or maintained in, a location within the Golgi apparatus.
Identifier: GO:0034067
Synonyms: protein localisation in Golgi apparatus; protein localization in Golgi apparatus
Parent terms: is a protein localization to organelle
Child terms with annotated genes: protein retention in Golgi apparatus (3); protein localization to ERGIC (1); protein localization to Golgi membrane (6)
Aspect: biological process
Evidence codes: IBA biological aspect of ancestor; IEA electronic annotation

Genes annotated directly (6):
- PAQR3 (progestin and adipoQ receptor family member 3): involved in, IBA; IEA
- OPTN (optineurin): involved in, IEA; IBA
- PACS1 (phosphofurin acidic cluster sorting protein 1): involved in, IBA
- ARFRP1 (ADP ribosylation factor related protein 1): involved in, IBA
- BICD2 (BICD cargo adaptor 2): involved in, IEA; IBA
- SYS1 (SYS1 golgi trafficking protein): involved in, IBA

Genes annotated directly: involved in, IEA (10):
ARL1, COG7, GAK, GCC2, LACRT, OBSL1, RAB33B, RAB6A, RIPOR1, SORL1

Further genes annotated to more specific terms (7):
ARL5B, ARL5A, GOLPH3, TMED10, RAB41, RAB6B, ARF1
